neoplasm of the parathyroid gland
Homo sapiens, Harmonizome dataset HPO Gene-Disease Associations

A tumor (abnormal growth of tissue) of the parathyroid gland. (Human Phenotype Ontology, HP_0100733)

Link: http://compbio.charite.de/hpoweb/showterm?id=HP:0100733
Set type: phenotype
Association: gene-phenotype associations by mapping disease genes to disease phenotypes
Measurement: association by data aggregation

Genes (7):
- CDC73 (cell division cycle 73)
- FLCN (folliculin)
- IDH1 (isocitrate dehydrogenase (NADP(+)) 1)
- IDH2 (isocitrate dehydrogenase (NADP(+)) 2)
- MEN1 (menin 1)
- NF1 (neurofibromin 1)
- RET (ret proto-oncogene)
